phasmid sensillum
Caenorhabditis elegans, Alliance of Genome Resources curated wild-type expression

bilateral sensory organ in the tail, similar to the amphid in the head.

Identifier: WBbt:0005425
Parent terms: is a sensillum
Child terms with annotated genes: phasmid right sensillum (208); phasmid left sensillum (209); phasmid neuron (331)
Further genes annotated only to more specific terms: 349

Genes expressed here (2):
- mua-3 (Transmembrane cell adhesion receptor mua-3): (Nematoda Life Stage, immunohistochemistry) PMID:11470828
- nhx-9 (putative Na(+)/H(+) antiporter nhx-9): (Nematoda Life Stage, in situ reporter) PMID:12021279
